POMP (Homo sapiens): relations recorded in MSigDB transcription factor motif sets

POMP has its expression controlled by ELK1; GABPA; GABPB1; GABPB2; KAT2B; PITX2.